Set: SW579
Species: Homo sapiens
Database: Enrichr library DepMap WG CRISPR Screens Broad CellLines 2019
Set type: genes whose CRISPR knockout reduces the fitness of a cancer cell line
Resource: https://depmap.org/

Genes (363):
DET1, HS6ST1, PIK3CA, IRAG2, BLTP2, BPTF, PTDSS1, NEMF, SAP130, NUP58, TRIP13, MTRNR2L1, KXD1, DHX29, TULP1, ZC3H11A, NDUFS3, SCNM1, LMNA, DNAI7, SYNCRIP, COIL, OXSM, TIGD1, CNN1,
H4C12, PLEKHM1, PSPC1, MAPKAP1, EXOC2, TPH2, EXT1, MZT2A, UBE2Z, SPDYC, POLR1G, SCYL1, AKR7A3, WASF2, CYB561, TMEM240, NSRP1, TRMT61A, LIN54, GEMIN2, SMIM7, CDK13, TRIM49C, IRS2, CPAMD8,
BRIP1, FSAF1, NME2, STRN3, NFATC2IP, HNRNPD, POLQ, LIN52, PRAMEF17, RBM33, TADA2B, SGCE, TRMT6, PPP2R2A, BCAT1, CD1D, OST4, TWIST2, ALG6, DIDO1, DDA1, VPS52, GPX8, KIF20A, FGFR1,
CCNC, COX6A1, TADA1, SMUG1, ACACA, JUNB, ACD, FOXL2, DPF2, EP300, VPS54, KIF18B, ANKRD17, SNRPB2, WDR88, DDN, BRPF1, SEPHS1, TECR, PPIAL4D, SET, TAF5L, CS, CPAP, VPS37C,
FBXL18, ADNP, IFNA13, ASF1B, CTC1, TMEM205, SPDYE1, CSH2, NABP2, LRCH3, WRAP53, KDSR, TPM4, H2AC18, STX10, WDR54, AAAS, DPM3, TXNDC17, DERL1, CHCHD3, CKAP2L, MED13L, BECN1, NIPBL,
MON2, ADAT3, ACSF2, GSX2, SMG8, WWTR1, RFX1, HAX1, CYB5R4, CDK4, PRP4K, SOS1, RNF31, CYP4F11, ALG5, TIPRL, LARP1, PPME1, CTDNEP1, RIF1, TAF6L, SURF4, NFE2L2, GPI, STUB1,
COP1, BCAN, YWHAZ, DROSHA, ARPC2, C19orf67, GTF2H2, AIP, COA5, H3C11, CD2BP2, MED31, COQ5, DPM1, RNASEH2A, YBX3, FOSL1, PIGO, PDGFRA, RAD23A, WDR83OS, ZFAND5, ATXN7L3, TOMM70, KIF22,
KHDC4, TSSK4, ELAVL1, SYT5, HNRNPA0, ITGB5, PI4KB, DOLPP1, TAF12, C19orf25, KRAS, SLC1A5, CBFB, TSC22D2, KCTD10, PTGES3, COX19, SHOC2, LLPH, ABT1, IPO5, TRMT1, ACTR3, ALG8, NSMCE4A,
PDCL, C3orf38, MYO9B, CYP4F2, PRRX1, TYW1B, MED24, RANBP1, CNPY2, CD164, CDC25B, SNAI1, CNEP1R1, KRTAP4-7, CENPP, NBPF15, SWSAP1, CCDC78, XKR7, DERL2, PTTG1, EAPP, SREBF1, PFDN4, FOXC2,
RBM27, TFAP4, ASS1, VPS36, DNAJB1, PLEKHN1, TIMM17A, MARCHF9, CHTOP, AKAP8L, WDR83, MED27, XRCC1, DDX39A, H2BC15, SMARCA5, GOLGA7, ACOT12, FBXW9, PTMA, KMT5A, C12orf56, DMTF1, RNF41, RPL22L1,
ZC3H13, ACSL3, PITRM1, SACK1C, GTF3C3, DOCK6, PSAT1, LARP4, STN1, ZBTB39, XYLT2, USP17L5, CEP97, CEPT1, SCFD2, GPHRA, ODR4, NGLY1, TMEM41B, PARN, EIF3J, LINC02909, EGLN1, UQCC1, SUPT20H,
TVP23C, CTNNB1, TEFM, BORCS8, ILK, MBNL1, CALR, DOCK7, ADSS2, SOX5, MUS81, RAB18, RAX2, ARF1, VCPIP1, RC3H1, BTF3, ZNF646, SRD5A3, SMARCA4, COMMD5, CAMLG, CMIP, RAF1, BBLN,
UBE2K, TWF1, ATP2C1, SYCE2, CHD1, DAND5, JUN, CREBBP, DGCR8, RAD1, FOXD3, PRDX2, LTBP3, LTB4R2, TRMT10C, VTA1, SUPT7L, ZBTB7A, MAST1, NDUFB7, DNASE2, CARM1, PLCG1, UBE2G2, SUDS3,
EIF4E2, CNIH1, MED23, LCMT1, NDUFS1, MAN2B1, TUBB4A, SLC20A2, UFSP2, HEATR3, PRKAR1A, TIPARP, KPNA2, ZEB1, DNAJA1, C17orf58, ACTR5, ZNF24, KLF1, ATP2B1, ABHD17A, PALM3, ZZZ3, LYL1, KLHDC8A,
TRAPPC2L, COX11, DLG5, BRAT1, RSAD1, KNTC1, SMARCD1, SLC35B2, DNAJC19, LIMS1, TBP, MCAT, PAICS
